autosomal dominant tubulointerstitial kidney disease 4
Homo sapiens, Alliance of Genome Resources disease annotations

An autosomal dominant tubulointerstitial kidney disease characterized by early-onset anemia and increased serum uric acid with a bland urinalysis and without proteinuria that has material basis in heterozygous mutation in the renin gene on chromosome 1q32.

Identifier: DOID:0061119
Synonyms: ADTKD4; early-onset hyperuricemia, anemia, and progressive kidney failure; familial juvenile hyperuricemic nephropathy 2; FAMILIAL JUVENILE HYPERURICEMIC NEPHROPATHY TYPE 2; HNFJ2
Parent terms: is a autosomal dominant tubulointerstitial kidney disease; is a kidney failure; is a anemia
Evidence codes: IAGP association of genotype and phenotype

Associated genes (1):
- REN (renin): implicated, IAGP
